Gene set: PMC9729135-18 2022 4602 MOESM2 ESM.xlsx-up HUVEC-HUR RIP Vs HUVEC-HUR I-Unnamed 14
Species: Homo sapiens
Database: Enrichr library Rummagene signatures
Study: PMC9729135
Set type: gene sets mined from supplementary tables of open-access papers
Resource: https://rummagene.com/

Labelled up (336):
AASDHPPT, ABCC1, ABL1, ADAMTS9, AFDN, AFG3L2, AGO3, AGPS, AHNAK, AKAP12, AMOTL1, AMZ1, ANKRD1, ANKRD17, APBB2, APP, ARCN1, ARHGAP10, ARHGAP35, ARIH1, ARPC1B, ARSB, ASAP1, ASH1L, ASXL1,
ATG16L1, ATM, ATP5IF1, ATP6V1B2, ATXN1, BAG6, BCAT1, BDP1, BICD1, BMAL2, BMI1, BNC2, BRAF, BRWD1, CAMSAP1, CARD6, CAST, CCDC102A, CCDC126, CCDC66, CCN2, CD44, CD93, CDC42BPA, CDCP1,
CDH5, CDK5RAP2, CDNF, CDYL2, CELF1, CEP192, CFL1, COMMD3-BMI1, CORO1C, CPLANE1, CREBBP, CREM, CRIM1, CROCC, CRYL1, CSGALNACT2, CSNK1E, CTNNA1, CUL4B, CYB5A, DAB2IP, DAGLB, DCAF5, DCBLD2, DDB2,
DDX46, DENND5A, DHX34, DLG1, DNAJC17, DPAGT1, ECPAS, EEA1, EED, EFEMP1, EIF2AK1, EIF2B5, EIF3A, EIF4G3, ELOA, EML1, EPHB2, ERC1, ESYT2, ETNK1, EVC2, EXOC6B, EXTL3, EZH1, FAM193B,
FCHO2, FGD4, FLVCR1, FN1, FNBP4, FNDC3B, FOXK2, FUT8, GABPB1, GANAB, GCOM1, GFPT1, GNB1, GON4L, GPATCH2L, GPX4, GREB1L, GRIPAP1, GSPT1, GTF2H1, HECW2, HERC4, HHIP, HIPK2, HIVEP3,
HMG20A, HNRNPA2B1, HOMER1, HPS4, HPS5, HTT, IARS1, IBTK, IPO5, ITGA6, ITGB5, ITPR2, JAK1, KCNMA1, KIAA1549L, KIAA2013, KIF20B, KLHL24, KLHL5, KMT2D, LAMA4, LAMB1, LAMC1, LARP1, LDLRAD3,
LIFR, LMO7, LMTK2, LRCH1, MACF1, MAN1A2, MAP3K13, MARK4, MBOAT7, MCTP2, MDM2, MED13L, MEF2C, METTL3, MEX3D, MIER1, MINAR1, MYH9, MYL12A, MYL12B, MYO9B, MYOF, MYZAP, NAV2, NCOR2,
NEK1, NEMF, NFATC1, NFIB, NFIC, NRAS, NSD1, NSD2, NUDC, NYNRIN, ODAD2, OGA, OXCT1, P4HB, PATL1, PCCA, PCMT1, PCMTD1, PDK1, PGAP1, PHACTR4, PHC3, PHF20, PHF21A, PHF7,
PLD3, PLEKHM1, PLXNA2, POFUT3, POLD1, POLR2M, PPM1G, PPP2R2A, PPP4R1, PPP6R3, PREX1, PRKCA, PRRC2B, PSMC3, PTP4A2, PTPN14, PTPN4, PTTG1IP, PUS7, QRICH2, QSER1, QSOX1, RABGAP1L, RAPGEF5, RAPGEFL1,
RBM33, RBM39, RBM4, RGS3, RGS5, RHBDD1, RNASEH2A, RNF123, RNF168, RPS6KA3, SBF2, SBNO2, SCAP, SCARF1, SEC23A, SEC24A, SEC62, SELENOW, SEMA4B, SENP7, SERPINH1, SETD7, SGK1, SGMS2, SH2B3,
SH3KBP1, SIPA1L3, SIRT6, SLC15A4, SLC25A26, SLC38A2, SLC38A9, SLC4A7, SLC8A1, SLC9A8, SMAD2, SMARCA5, SMARCC1, SMU1, SMURF2, SNX25, SPAG16, SPATA20, SPECC1, STIMATE, SYNJ2, TACC1, TAF1, TAF1L, TANC1,
TBC1D1, TBC1D20, TBCD, TEK, TFAP4, TFDP1, TFDP3, TGFBI, THBS1, TIMELESS, TIMM23, TIMM23B, TK2, TMA16, TMEM68, TNIK, TNPO2, TPTEP2-CSNK1E, TRAF3, TRAPPC10, TRERF1, TRIM2, TRIM33, TRIO, TSC2,
TSGA10, TSPAN12, TTLL5, TUT7, TXNRD1, UBAP1, UBC, UBE2J2, UBE3C, UBQLN1, UBR5, UGGT2, USP3, USP31, USP39, VEPH1, VGLL3, VPS13D, WASL, WDHD1, WNK1, YWHAG, YY1AP1, ZBTB44, ZDHHC5,
ZEB1, ZFHX3, ZMPSTE24, ZMYND8, ZNF248, ZNF521, ZNF608, ZNF670, ZNFX1, ZUP1, ZYX
